Organism: Xenopus laevis
Source: Gene Ontology annotations
Aspect: biological process
Evidence codes: IEA electronic annotation

Genes annotated directly (3):
- kyat3.S (kynurenine aminotransferase 3 S homeolog): acts upstream of or within, IEA
- kyat3.L (kynurenine aminotransferase 3 L homeolog): acts upstream of or within, IEA
- kynu.L (kynureninase L homeolog): acts upstream of or within, IEA

GO term: obsolete L-kynurenine catabolic process
OBSOLETE. The chemical reactions and pathways resulting in the breakdown of L-kynurenine, the L-enantiomer of the amino acid kynurenine (3-(2-aminobenzoyl)-alanine).
Identifier: GO:0097053
Synonyms: L-kynurenine breakdown; L-kynurenine catabolism; L-kynurenine degradation
